Organism: Homo sapiens
Source: DISEASES (Jensen lab), knowledge channel; confidence from 1 to 5

Genes annotated directly (1):
- COL2A1 (collagen type II alpha 1 chain): confidence 5, MedlinePlus

Term: Legg-Calve-Perthes disease
An osteochondrosis that results in death and fracture located in hip joint.
Identifier: DOID:14415
Synonyms: Calve - Perthes' disease; coxa plana; juvenile osteochond-hip/pelvis; juvenile osteochondrosis of hip and/or pelvis; juvenile osteochondrosis of hip and pelvis; LCP
Parent terms: is a osteochondrosis; is a Femur Head Necrosis
